Organism: Homo sapiens
Source: Enrichr library Rummagene transcription factors
Set type: gene sets mined from supplementary tables of open-access papers
Resource: https://rummagene.com/

Genes (463):
ABCA1 ABCA12 ABCB1 ABTB2 ACE ADAM12 ADAM29 ADAMTS1 ADAMTS2 ADCYAP1R1 ADGRL2 AGRN AGTR1 AIF1L ALCAM ALDH18A1 ALDH1A3 ALDOA ALK ALKBH8 AMOT ANK2 ANXA2 ANXA2P2 AQP1
ARHGAP28 ARHGAP36 ARHGEF3 ASCL1 ASIC4 ASS1 ATP1B1 ATP5MC1 BAALC BCL11A BEGAIN BHLHE40 BMAL1 BNIP3 BRSK2 BTG2 C1QL1 C7 CACNA2D1 CALB1 CAMK4 CAMKV CBFA2T2 CBFA2T3 CBLN2
CBLN4 CCBE1 CCDC33 CCDC68 CCDC80 CCN1 CD226 CD9 CDH11 CDH2 CDKN1C CELF4 CEP44 CGN CHGB CHRFAM7A CHRM2 CHRNA3 CHRNA7 CHRNB4 CHST15 CMKLR1 CNN2 CNR1 CNTN1
CNTN6 CNTNAP2 COL1A2 COL23A1 CORO6 COX5A CPED1 CRABP2 CRB1 CTSA CTSB CTSH CUBN CXCL12 CXCR4 CYP26A1 CYP26B1 CYRIA DAPL1 DBH DCC DCX DDC DDN DHRS3
DIO3 DKK1 DKK2 DKK3 DLG2 DLK1 DOK4 DPYD DQX1 DRGX DSEL DUSP16 DUSP4 DUSP7 ECE2 EFR3A EGFR ELAVL4 ELMOD1 EMILIN3 EML6 ENC1 ENO1 ENPP2 EPB41L5
ERI1 ERICH3 ETS1 EVX2 FAM124A FAM162A FAM222A FAR2 FAT1 FAT3 FBN1 FERMT2 FGF1 FGF14 FKBP4 FOXC1 FRMD3 FRMD4A FTL G0S2 GALNT13 GALNT14 GAREM1 GATA3 GBX2
GCH1 GGTA1 GMPPA GNAS GNG11 GNG8 GPI GPR155 GPR19 GPR35 GPR37 GREM2 GRID1 GRM8 GTF3A H1-0 HAND2 HDAC9 HES1 HIC1 HK2 HOXC5 HOXC8 HOXD1 HOXD10
HOXD11 HOXD13 HOXD3 HOXD4 HOXD8 HOXD9 HS6ST2 HSPA12B HSPA8 HSPE1 HTR2B ICA1 ID4 IGF2 IGFBP3 IGFBP5 IGFBP6 IGSF1 INPP5J INSM2 IQSEC3 IRS2 ISL1 ISLR2 ISOC1
ITGA1 ITGA9 ITGAV ITGB5 ITPR1 JADE2 JAKMIP1 JPH1 JUP KALRN KAT2A KAT2B KCNH1 KCNH8 KCNK1 KCNK3 KCNQ2 KCNQ5 KIAA1614 KITLG KLF7 KRT80 L1CAM LAMA3 LAMA4
LAMP5 LCP1 LDHA LEF1 LGR5 LHFPL2 LIMCH1 LINGO2 LINGO4 LMO4 LPCAT2 LPIN1 LRRC4 LRRC75A MAB21L1 MAB21L2 MAP1B MAP3K1 MAP3K6 MAPT MARCHF11 MCC MCF2L MDGA1 METRN
METRNL MFAP4 MFSD6 MID1IP1 MMP11 MMP2 MPPED2 MROH7 MSX2 MTHFD2 MYCN MYOF NAV2 NCAM2 NCOR2 NDUFAF2 NEBL NECAB2 NEDD9 NEFM NEIL2 NEU4 NEUROG2 NME1 NOS2
NOTCH2 NPM1 NPTX2 NPY NPY2R NR4A3 NRBP2 NRCAM NRP1 NRTN NSG2 NTNG1 NTRK2 NUCLEOLIN OPRM1 OSBPL8 OTUD1 PALS2 PAPLN PAPPA2 PCDH1 PCGF1 PDE3A PDE4B PDGFRA
PDZD2 PDZRN3 PEG10 PES1 PHGDH PHOX2B PLAT PLCD4 PLCXD3 PLD5 PLEKHA6 PLPP3 PLXNA4 PMEL PODXL POU2AF2 POU2AF3 PPARGC1B PPP1R1B PPP1R3B PRDX4 PRICKLE1 PRKCA PRKCH PRR16
PSD2 PSD3 PTEN PTN PTPRH PTPRM PTPRO PTPRR PTPRU RALGPS1 RAMP1 RARB RBMS3 RBP1 RD3 REG3G RELN RET RETREG1 REXO2 RGS13 RGS16 RGS2 RGS5 RHPN1
RIMBP2 RIMS3 RIPOR3 RNF112 RNPEP RORB RPH3A RPS6KA2 RRP9 RTL1 RTL5 RUFY3 SAMD4A SCARB2 SCG2 SCN9A SCUBE1 SDC2 SEMA3C SEMA5B SEMA6A SEMA6C SEPTIN6 SERINC2 SEZ6L
SH3BGRL2 SHOX2 SIPA1L2 SKAP2 SLC10A4 SLC12A7 SLC16A1 SLC18A1 SLC35F3 SLC44A5 SLC66A3 SLC6A15 SLC6A17 SLC6A2 SLC7A2 SLC7A5 SLC8A3 SLIT2 SLIT3 SLITRK6 SMAD3 SNAI1 SNAP91 SNCAIP SNX7
SORBS2 SORCS1 SOX11 SOX4 SPAG6 SPATA13 SPOCK1 SPRY1 SRM SRRM4 SSH2 SSTR2 STARD4 STMN2 SYT9 TAF4B TCF4 TENM3 TENM4 TEX15 TFAP2B TFPI2 TGM2 THSD7A TIMP2
TIMP3 TKT TLE3 TLE4 TLN2 TLX2 TM7SF2 TMC6 TMEM100 TMEM215 TMEM229A TMEM97 TNC TNR TOX TPI1 TPM1 TRAP1 TRIB1 TRIB2 TRIM36 TSPAN8 TXNRD1 UBE2QL1 UNC5C
UNC5D VIM VIP VSTM2L VSTM4 VWA5B2 WNT5B WSCD2 XPNPEP2 XPR1 ZBTB7C ZDHHC2 ZNF704

Gene list: PMC5303304-13073 2017 407 MOESM4 ESM.xlsx-mycn-sy5y-se Single 24DMSO Vs 2-Table S3 Genes Differentially Expressed By 24H RA And 48H Dox Co-Treatment DE Comparison With SY5Y-MYCN Control Cells MYCN
Study: PMC5303304
